Organism: Homo sapiens
Source: Gene Ontology annotations
Aspect: biological process
Evidence codes: IBA biological aspect of ancestor; IEA electronic annotation; IEP expression pattern; IMP mutant phenotype; ISS sequence or structural similarity

Genes annotated directly (8):
- ABCB10 (ATP binding cassette subfamily B member 10): involved in, IMP PMID:22085049
- DMTN (dematin actin binding protein): involved in, ISS; IEA
- GATA1 (GATA binding protein 1): involved in, IMP PMID:10700180
- LYAR (Ly1 antibody reactive): involved in, IMP PMID:25092918
- MED1 (mediator complex subunit 1): involved in, ISS; IEA
- NCKAP1L (NCK associated protein 1 like): involved in, IEP PMID:7643388
- SH2B3 (SH2B adaptor protein 3): involved in, IMP PMID:20404132
- SLC25A40 (solute carrier family 25 member 40): involved in, IEA

Genes annotated directly: involved in, IBA (9):
HBD HBE1 HBQ1 HBG2 HBA1 HBM HBG1 HBB HBZ

Further genes annotated to more specific terms (7):
- SMIM1 (small integral membrane protein 1 (Vel blood group))
- PLEK2 (pleckstrin 2)
- ZBTB7A (zinc finger and BTB domain containing 7A)
- BAP1 (BRCA1 associated deubiquitinase 1)
- HEATR3 (HEAT repeat containing 3)
- G6PD (glucose-6-phosphate dehydrogenase)
- NEMP1 (nuclear envelope integral membrane protein 1)

GO term: erythrocyte development
The process whose specific outcome is the progression of an erythrocyte over time, from its formation to the mature structure.
Identifier: GO:0048821
Synonyms: RBC development; red blood cell development
Parent terms: is a myeloid cell development; part of erythrocyte differentiation
Child terms with annotated genes: erythrocyte maturation (6); enucleate erythrocyte development (2); nucleate erythrocyte development (1)
